oogenesis
Rattus norvegicus, Gene Ontology annotations

The complete process of formation and maturation of an ovum or female gamete from a primordial female germ cell. Examples of this process are found in Mus musculus and Drosophila melanogaster.

Identifier: GO:0048477
Synonyms: ovum development
Parent terms: is a germ cell development; is a female gamete generation
Child terms with annotated genes: oocyte differentiation (59); mammalian oogenesis stage (14); egg coat formation (2)
Aspect: biological process
Evidence codes: IBA biological aspect of ancestor; IEA electronic annotation; ISO sequence orthology; ISS sequence or structural similarity

Genes annotated directly (9):
- Pld6 (phospholipase D family, member 6): involved in, IBA
- Nanos3 (nanos C2HC-type zinc finger 3): acts upstream of or within, ISO | involved in, IBA
- Fmn2 (formin 2): involved in, IEA; ISO
- Stra8 (stimulated by retinoic acid 8): involved in, IBA; IEA; ISO
- Kmt2d (lysine methyltransferase 2D): involved in, IEA; ISO
- Mdk (midkine): involved in, ISS; IEA; ISO
- Hormad1 (HORMA domain containing 1): involved in, ISS; IEA; ISO
- Mei4 (meiotic double-stranded break formation protein 4): acts upstream of or within, ISO | involved in, IBA
- Rbm46 (RNA binding motif protein 46): involved in, IEA; ISO

Genes annotated directly: acts upstream of or within, ISO (18):
- Aspm (assembly factor for spindle microtubules)
- Bcas2 (BCAS2, pre-mRNA processing factor)
- Ddx20 (DEAD-box helicase 20)
- Dmc1 (DNA meiotic recombinase 1)
- Ercc1 (ERCC excision repair 1, endonuclease non-catalytic subunit)
- Hexb (hexosaminidase subunit beta)
- Kash5 (KASH domain containing 5)
- Majin (membrane anchored junction protein)
- Mcmdc2 (minichromosome maintenance domain containing 2)
- Mei1 (meiotic double-stranded break formation protein 1)
- Mlh1 (mutL homolog 1)
- Sebox (SEBOX homeobox)
- Sohlh1 (spermatogenesis and oogenesis specific basic helix-loop-helix 1)
- Spdya (speedy/RINGO cell cycle regulator family member A)
- Spo11 (SPO11 initiator of meiotic double strand breaks)
- Src (SRC proto-oncogene, non-receptor tyrosine kinase)
- Terb2 (telomere repeat binding bouquet formation protein 2)
- Ybx2 (Y box binding protein 2)

Genes annotated directly: involved in, ISO (8):
- Iho1 (interactor of HORMAD1 1)
- Mettl3 (methyltransferase 3, N6-adenosine-methyltransferase complex catalytic subunit)
- Lsm14b (LSM family member 14B)
- Adrm1 (ADRM1 26S proteasome ubiquitin receptor)
- Piwil2 (piwi-like RNA-mediated gene silencing 2)
- Rec114 (REC114 meiotic recombination protein)
- Meiosin (meiosis initiator)
- Six6os1 (Six6 opposite strand transcript 1)

Genes annotated directly: involved in, ISS; ISO (4):
Kat8, Marf1, Ptn, Trip13

Further genes annotated to more specific terms (62):
Akt1, Amh, Asb7, Atm, Bcl2, Bmp15, Bmpr1b, Brca2, Ccnb1, Cdc25b, Cdk1, Ctnnb1, Dazl, Dcaf13, Dmrt1, Edn1, Ednra, Ereg, Ezhip, Fancb, Fbxo5, Foxo3, Gdf9, Gpr149, Ihh,
Inhbb, Insl3, Lgr5, Meioc, Mos, Mxd3, Npm2, Nppc, Npr2, Pabpc1l, Pde3a, Ptk2b, Ptx3, Rab24, Rec8, Rps6, Rps6ka2, Rxfp2, Sohlh2, Tdrd5, Tdrd6, Tdrd7, Tnfaip6, Tut4, Tut7,
Washc1, Washc5, Wnt4, Ythdc1, Ythdc2, Ythdf2, Zar1, Zar1l, Zfp830, Zfx, Zglp1, Zp3
